Organism: Mus musculus
Source: miEAA, miRPathDB GO Biological process mature

microRNAs (11):
- mmu-miR-135a-5p
- mmu-miR-135b-5p
- mmu-miR-23a-3p
- mmu-miR-23b-3p
- mmu-miR-34c-5p
- mmu-miR-449a-5p
- mmu-miR-449b
- mmu-miR-449c-5p
- mmu-miR-511-5p
- mmu-miR-532-5p
- mmu-miR-582-5p

microRNA set: mRNA transcription by RNA polymerase II
